# ZNF513 (zinc finger protein 513)

Organism: Homo sapiens
Source: ChEA3 tissue library, urinary
Content: genes co-expressed with the factor in samples of this tissue

Co-expressed genes (300):
ROGDI, EVI5L, ZDHHC1, CCDC61, CASKIN2, UBXN6, NR1H2, TRIM8, TLE5, NDUFV1, ARL8A, MPND, CAMSAP3, NPEPL1, ARAF, PCYT2, CLPTM1, ESRRA, GLIS2, GPR137, CADM4, VPS37D, RABEP2, BCKDHA, CTDSP1,
OGDH, ZBTB22, LLGL2, SHARPIN, TESK1, TSC22D4, RNPEPL1, USF2, RAB11B, TBC1D10A, C8orf82, MBD6, SLC2A4RG, PCIF1, HDAC11, ZNF653, BAIAP2, MAP3K11, KAT5, TPRN, INO80B, MAPKAPK2, SDF4, TAF6L, RUSF1,
SPHK2, ACTR1B, SELENOO, ATG4D, PDK2, MAP1LC3A, PPP1R16A, DRC4, KLC4, SNTA1, TOM1, VEGFB, ACBD4, MXD4, GNB2, RAB3IL1, RNF31, HACL2, ZNF76, TCEA2, PPP1R12C, ATP6V0C, ABCD1, ZNF837, BAIAP2L2,
LRPAP1, ENKD1, TRAPPC14, TFEB, PC, SCYL1, TPGS1, RING1, CTSF, PRDX5, NR2F6, IL17RC, ACO2, KANK3, SLC38A10, DAB2IP, RNF208, ZFPM1, MIR1199, TMEM129, ACADS, HDAC5, IPO13, RAB40C, USP20,
FAM234A, NUCB1, PGAP6, ASL, IQSEC2, TMEM94, MED25, SPSB3, FBRSL1, FOXO4, ABHD17A, LDB1, EML3, RAB11FIP3, GAA, TMEM150A, WBP1, ZBTB42, TMEM238, NAGLU, PIGQ, SLC22A17, XAB2, ZER1, NAPA,
LHPP, USP19, RFNG, ZNF358, SLC25A25, RNF44, FAM222A, RP5-1187M17.10, POR, ELMO3, CORO1B, WBP2, GRINA, LRCH4, INSRR, RARA, TNFSF12, ACP2, NHERF1, GPR108, CCDC9, ERF, FIZ1, PCGF2, RHBDL1,
PRRG2, RAB5C, ZNF467, CCDC106, NOXA1, ZFTRAF1, GTPBP6, MAFK, FKBP8, ECH1, TRPV4, PCSK4, SH2B1, SPATA2L, METRNL, GNA11, RP11-40A7.2, DNAJC4, INPPL1, OTUD5, FAAH, MACROD1, GET3, TMEM175, PPP1R3F,
BAD, CACFD1, DYRK1B, SPPL2B, SPEF1, MAF1, CDIPT, GET4, CLUH, MOSPD3, CUEDC1, NHERF2, PPP6R2, REEP6, DNAJB2, NLRP6, CLCN7, STXBP2, ANTKMT, CXXC1, HSD17B8, PITPNM1, LRRC73, PRX, NAPRT,
STPG3, INTS15, ZNF865, IRF2BP1, EXOC3L2, ZFPL1, PALM, CDK9, SCRN2, PARP10, SIRT6, TUSC1, PRR5, PIP5K1C, FN3K, MAPRE3, ZNF362, AMDHD2, RMDN3, LMF2, CIC, DMTN, TEX264, DCAF11, BTBD2,
PGAP3, PEX11G, ZNF784, FBXW5, PRPF40B, UBALD1, IDH3G, RHOT2, GLIS1, MIDN, FBRS, PEX14, PMM1, PHF1, PIM3, HDHD3, ZC3H7B, TEKTIP1, AMN, SGSM3, MINK1, CCS, CENPB, THRA, METTL27,
IDH2, HDAC10, AUP1, SMPD1, HMG20B, PCSK1N, PROC, FCSK, VWA1, TBKBP1, CRTC1, TLNRD1, CPTP, TMEM259, ZGPAT, UQCRC1, SYVN1, D2HGDH, GPX4, ZMYND15, CRIP2, GLI4, RXRB, RTKN, EEFSEC,
COPE, FOXP4, SLC25A42, PLEKHA6, TRPT1, ACADVL, ADAP1, CRB3, TOLLIP, SEMA6C, CTBP1, DYNLL2, TST, ATP13A1, DENND1A, HPN, ALDH16A1, TRADD, GHDC, HNRNPUL2-BSCL2, ZNF787, DGCR2, COQ8B, ZFYVE19, TKFC
